# cellular response to bile acid

Organism: Xenopus tropicalis
Source: Gene Ontology annotations
Aspect: biological process
Evidence codes: IEA electronic annotation

Any process that results in a change in state or activity of a cell (in terms of movement, secretion, enzyme production, gene expression, etc.) as a result of a bile acid stimulus.

Genes annotated directly (1):
- nr1h4 (nuclear receptor subfamily 1 group H member 4): acts upstream of or within, IEA

Identifier: GO:1903413
Parent terms: is a cellular response to lipid; is a cellular response to oxygen-containing compound; is a response to bile acid
